Phenotype: increased cellular N(alpha),N(alpha)-dimethyl-L-histidine level
Species: Schizosaccharomyces pombe
Database: PomBase single-locus phenotype annotations
Description: A cell phenotype observed in the vegetative growth phase of the life cycle in which the amount of N(alpha),N(alpha)-dimethyl-L-histidines measured in a cell is higher than normal.
Identifier: FYPO:0006951
Synonyms: increased cellular dimethyl-histidine level; increased cellular dimethylhistidine level; increased cellular N(alpha),N(alpha)-dimethyl-L-histidine level during vegetative growth
Parent terms: is a increased level of substance in cell during vegetative growth

Genes whose perturbation gives this phenotype (1):
- cwh43 (glycosylceramide biosynthesis protein): cwh43-G753R (amino_acid_mutation, Not assayed or wild type, Other) PMID:30072439
